Phenotype: Hypoplastic pilosebaceous units
Species: Homo sapiens
Database: Human Phenotype Ontology gene annotations
Identifier: HP:0007515
Parent terms: is a Aplasia/Hypoplasia of the skin

Genes with this phenotype in their diseases (1):
- LRP1 (LDL receptor related protein 1): Atrophoderma vermiculata (ORPHA:79100, very frequent)
